DNA replication pathway
Rattus norvegicus, Rat Genome Database Pathway Ontology annotations

Identifier: PW:0000098
Parent terms: is a pathway pertinent to DNA replication and repair, cell cycle, maintenance of genomic integrity, RNA and protein biosynthesis
Evidence codes: IEA electronic annotation; ISO sequence orthology

Genes annotated directly (2):
- Trex1 (three prime repair exonuclease 1): ISO PMID:11721054
- Blm (BLM RecQ like helicase): ISO PMID:10825162

Genes annotated directly: IEA from KEGG (34):
- Rfc2 (replication factor C subunit 2)
- Pcna (proliferating cell nuclear antigen)
- Rnaseh2a (ribonuclease H2, subunit A)
- Rfc4 (replication factor C subunit 4)
- Mcm3 (minichromosome maintenance complex component 3)
- Pold4 (DNA polymerase delta 4, accessory subunit)
- Mcm5 (minichromosome maintenance complex component 5)
- Ssbp1 (single stranded DNA binding protein 1)
- Lig1 (DNA ligase 1)
- Rpa3 (replication protein A3)
- Pold2 (DNA polymerase delta 2, accessory subunit)
- Pola1 (DNA polymerase alpha 1, catalytic subunit)
- Dna2 (DNA replication helicase/nuclease 2)
- Rpa2 (replication protein A2)
- Rpa1 (replication protein A1)
- Rfc1 (replication factor C subunit 1)
- Pole3 (DNA polymerase epsilon 3, accessory subunit)
- Pole4 (DNA polymerase epsilon 4, accessory subunit)
- Mcm2 (minichromosome maintenance complex component 2)
- Pola2 (DNA polymerase alpha 2, accessory subunit)
- Rnaseh1 (ribonuclease H1)
- Pold3 (DNA polymerase delta 3, accessory subunit)
- Prim2 (DNA primase subunit 2)
- Rfc3 (replication factor C subunit 3)
- Mcm7 (minichromosome maintenance complex component 7)
- Pole2 (DNA polymerase epsilon 2, accessory subunit)
- Fen1 (flap structure-specific endonuclease 1)
- Rnaseh2b (ribonuclease H2, subunit B)
- Rfc5 (replication factor C subunit 5)
- Mcm4 (minichromosome maintenance complex component 4)
- Prim1 (DNA primase subunit 1)
- Mcm6 (minichromosome maintenance complex component 6)
- Pold1 (DNA polymerase delta 1, catalytic subunit)
- Pole (DNA polymerase epsilon, catalytic subunit)
